ZNF679 (zinc finger protein 679)
Homo sapiens, ChEA3 tissue library, skin

Content: genes co-expressed with the factor in samples of this tissue

Co-expressed genes (300):
CTD-2008P7.5, RPS23P3, GTF2IP14, PSMC1P12, NMBR, MRPL15P1, RP11-340I6.5, AIMP1P1, RP11-420C9.1, RP5-1119A7.11, RGPD4, SLC25A5P4, RP1-228H13.2, PCNAP3, OR2A1, TMEM161BP1, RPS12P24, RP1-101G11.2, RP11-567O18.1, RP11-673D15.9, RPL35P8, RP11-1217F2.9, RP11-589F5.4, RP11-405F3.2, RP11-613G13.1,
MIA-RAB4B, RP11-129H15.1, RP11-618P17.4, RBMXL1, KLF2P1, RP11-1217F2.22, RPS24P17, KB-67B5.12, FCF1P5, GTF2IP5, TBC1D31, RP1-308E4.1, RPS5P7, FAM120B, RPL7P30, TOPAZ1, SETP9, HNRNPA1P18, RPS6P2, RP11-77P16.1, SDAD1, ATP5PBP3, RAD51B, PDCD5P1, RPS6P7,
CTC-470C15.1, SLC7A13, RP11-325L12.5, BNIP3P17, POU5F1P4, NMD3P2, ZNF597, OR7E59P, WDR87, WDR5B, RP11-384C12.1, RP11-325L12.3, BTF3P13, NLRP5, RP11-3K24.1, RP11-463H24.1, XXYAC-YRM2136_A.2, IQCF3, C3orf49, RP11-887P2.3, RP11-252I13.1, EIF4A1P1, HNRNPA1P69, NXNL2, ZDHHC15,
RP11-241F15.3, OR4A14P, CYLC2, OR52E7P, SLC10A5P1, LDHAL6CP, ST13P13, WFDC11, AP002962.1, AC008565.1, CLEC4D, RP11-287F9.1, MTND6P17, A1CF, UBXN2B, HTN3, TLK1P1, SRRM1P2, MTND6P19, UPF2, RP11-526A4.1, SPZ1, PACRGL, MTCO3P39, ADGRG4,
RP4-566D2.1, CCDC140, OR11A1, ASB17, RP11-629F19.1, CYLC1, CFAP418, TRIM53BP, XKR3, RP11-950K24.2, ABC7-42391500H16.4, RP11-108N13.1, YIPF7, ZBED5, MTND5P33, MTND5P17, KCNV1, CCT7P2, FMO11P, CSMD3, RP11-62J1.3, RP11-338N12.1, XXYAC-YM21GA2.1, ZNF33BP1, C18orf63,
GARIN3P1, RP11-1267H10.4, GRAMD4P3, ATP5F1AP10, MTND2P18, RP11-478B9.2, TBC1D8B, SLC38A6, MTCO3P10, HTN1, NPM1P10, TBC1D32, SGO1P1, LRTM3, MTND5P24, AC140725.8, RP11-273P3.1, MTND5P35, DDX4, VN1R31P, RP11-231I13.2, PHOX2B, KCNE4, RP11-225N10.3, RP11-478H16.1,
ZPBP, RPS4XP5, RP11-549L6.2, TRAPPC3L, CTB-95D12.1, RP11-72M10.5, HMGB1P38, RP11-810P12.1, SFR1P1, OR4A48P, RP11-1217F2.17, SCD5, OR6C76, PAICSP7, SLC25A38P1, TRIM22, PNPT1P2, ANKRD36BP2, RP11-749H20.3, TMEM212, MTND2P5, RP11-769N22.2, RP11-84O12.3, RP5-837O21.2, RPS7P13,
OR2AL1P, LRRC53, CTD-2335L22.6, MTND6P9, OR6C71P, TECRL, AC019178.3, ZSCAN30, RP11-101B14.1, FMR1NB, RP11-455G16.1, GABRR3, LRRC72, RP11-344P13.3, OR10R1P, ARHGAP15, SEC63P2, TDRD15, ANKRD20A10P, RP11-715F3.1, MTND6P5, REXO1L1P, RP11-963H1.1, BCO2, RP11-1152B5.1,
RP11-500M10.1, MTND6P16, MTND6P12, ZNF80, ADH4, RP11-430C1.2, RP11-163O19.16, SMIM21, RP13-33H18.1, KMO, POTEC, CABS1, OR5BN1P, RP11-61D1.3, MTND2P33, CMB9-14B22.1, RP1-274L7.4, RP3-399J4.4, CYP46A1, AC104308.2, RNASEL, USP8P1, CCDC169, MTCYBP9, LINC03043,
ZNF840P, RP11-3D23.1, MTCO3P4, ASTN2, FAM186A, STARD8, TMEM182, MTATP6P18, TRIM49D1, OR4A18P, FCRL5, MTCO2P18, GABRG1, AC013470.6, AGGF1P5, AC009091.1, THUMPD1, RP11-548N1.1, SPP2, AC113618.2, MTND6P25, RPF2P2, RPL12P22, RPL6P8, RP1-107N3.1,
RIMS2, SLFN12L, BX682235.1, RP6-22P16.1, CCDC34P1, RP3-521E19.3, NCK1, SLC35G3, HTRA4, MTND6P13, RP1-60G11.1, MTND4P31, SULT1B1, MIPOL1, CXorf66, RP11-697N18.2, VN1R110P, TERF1P2, RPL34P26, CCDC122, MTCYBP15, MTND6P2, MTND2P4, RP11-325P15.2, GTF3AP6,
HNRNPH3P1, NUDT9, CENPUP1, AC016561.1, ABO, MTND4P18, RP11-304C16.3, RP3-474G15.1, DCAF4L2, BTBD7P2, MTND5P7, CBLN4, XRCC2, RP11-305A4.5, OR5H8, TRIM60P13, SNURFL, CTD-2343P13.1, AL672296.1, RP11-144M17.1, OR5H2, CFTRP3, SETP2, RP1-232L22__A.1, RP5-1021I20.4
